Striated Muscle Contraction
Homo sapiens, miEAA, miRPathDB Reactome mature

microRNAs (1):
hsa-miR-6510-5p
